Organism: Homo sapiens
Source: Harmonizome dataset PFOCR Pathway Figure Associations 2023
Set type: pathway

Genes (7):
PTEN, PLAUR, NF1, RHEB, MTOR, MET, SERPINE1

Gene list: PMC2662567__F3
Genetic and neurobiologic compass points toward common signaling dysfunctions in autism spectrum disorders (Pathway Figure Optical Character Recognition, )
Study: PMC2662567
Link: https://pfocr.wikipathways.org/figures/PMC2662567__F3.html
